# glucuronoside transmembrane transporter activity

Organism: Canis lupus familiaris
Source: Gene Ontology annotations
Aspect: molecular function
Evidence codes: IEA electronic annotation

Enables the transfer of a glucuronosides from one side of a membrane to the other. Glucuronosides are any compound formed by combination of glycosidic linkage of a hydroxy compound (e.g. an alcohol or a saccharide) with the anomeric carbon atom of glucuronate.

Genes annotated directly (1):
- ABCC3 (ATP binding cassette subfamily C member 3): enables, IEA

Identifier: GO:0015164
Synonyms: glucuronide transporter activity
Parent terms: is a carbohydrate derivative transmembrane transporter activity
